Relations of Homo sapiens TENT5A in MSigDB transcription factor motif sets, through Pathway Commons

TENT5A has its expression controlled by ELK1; GABPA; GABPB2; HAND1; JUN; MAZ; MECOM; NF1; NFE2L1; PTF1A; ZIC2; ZNF384.